Disease: Megaduodenum
Species: Rattus norvegicus
Database: Rat Genome Database disease ontology annotations
Identifier: DOID:9000807
Synonyms: Fetal megacystis; Megacystis
Parent terms: is a Fetal Diseases
Evidence codes: ISO sequence orthology

Genes annotated directly (8):
- Lmod1 (leiomodin 1): ISO from ClinVar PMID:28292896
- Notch2 (notch receptor 2): ISO from ClinVar PMID:21378985
- Acta2 (actin alpha 2, smooth muscle): ISO from ClinVar PMID:15138499
- Myh11 (myosin heavy chain 11): ISO from ClinVar PMID:31044419
- Actg2 (actin gamma 2, smooth muscle): ISO from ClinVar PMID:24337657
- Foxf1 (forkhead box F1): ISO from ClinVar PMID:25741868
- Kif21a (kinesin family member 21A): ISO from ClinVar
- Unc79 (unc-79 subunit of NALCN channel complex): ISO from ClinVar
